Leigh disease
Rattus norvegicus, Alliance of Genome Resources disease annotations

A cytochrome-c oxidase deficiency disease characterized by progressive loss of mental and movement abilities. Symptoms usually begin between ages of three months and two years and include loss of appetite, vomiting, irritability and seizure activity.

Identifier: DOID:3652
Synonyms: infantile Leigh disease; infantile necrotizing encephalomyelopathy; infantile subacute necrotizing encephalopathy; juvenile Leigh disease; juvenile subacute necrotizing encephalomyelopathy; juvenile subacute necrotizing encephalopathy
Parent terms: is a cytochrome-c oxidase deficiency disease; is a Pyruvate Metabolism, Inborn Errors; is a Metabolic Brain Diseases, Inborn
Child terms with annotated genes: mitochondrial short-chain enoyl-CoA hydratase 1 deficiency (1); 3-methylglutaconic aciduria with deafness, encephalopathy, and Leigh-like syndrome (1); French Canadian Leigh disease (1)
Evidence codes: IEA electronic annotation

Associated genes (18):
- Atp5po (ATP synthase peripheral stalk subunit OSCP): implicated via orthology, IEA based on ATP5 (Sce)
- Cox10 (cytochrome c oxidase assembly factor heme A:farnesyltransferase COX10): implicated via orthology, IEA based on COX10 (Sce)
- Cox15 (cytochrome c oxidase assembly factor COX15): implicated via orthology, IEA based on COX15 (Hsa)
- Lipt1 (lipoyltransferase 1): implicated via orthology, IEA based on AIM22 (Sce), LIPT1 (Hsa)
- Lrpprc (leucine-rich pentatricopeptide repeat containing): implicated via orthology, IEA based on LRPPRC (Hsa), Lrpprc2 (Dme)
- mt-Atp6 (ATP synthase 6, mitochondrial): implicated via orthology, IEA based on ATP6 (Sce), MT-ATP6 (Hsa)
- mt-Nd1 (NADH dehydrogenase 1, mitochondrial): implicated via orthology, IEA based on MT-ND1 (Hsa)
- mt-Nd3 (NADH dehydrogenase 3, mitochondrial): implicated via orthology, IEA based on MT-ND3 (Hsa)
- mt-Nd5 (NADH dehydrogenase 5, mitochondrial): implicated via orthology, IEA based on MT-ND5 (Hsa)
- mt-Nd6 (NADH dehydrogenase 6, mitochondrial): implicated via orthology, IEA based on MT-ND6 (Hsa)
- Ndufs2 (NADH:ubiquinone oxidoreductase core subunit S2): implicated via orthology, IEA based on NDUFS2 (Hsa)
- Ndufs4 (NADH:ubiquinone oxidoreductase subunit S4): implicated via orthology, IEA based on NDUFS4 (Hsa), Ndufs4 (Mmu)
- Ndufs8 (NADH:ubiquinone oxidoreductase core subunit S8): implicated via orthology, IEA based on ND-23 (Dme)
- Parl (presenilin associated, rhomboid-like): implicated via orthology, IEA based on Parl (Mmu)
- Sdha (succinate dehydrogenase complex flavoprotein subunit A): implicated via orthology, IEA based on SDH1 (Sce), SDHA (Hsa)
- Sdhc (succinate dehydrogenase complex subunit C): implicated via orthology, IEA based on Sdhc (Mmu)
- Sod2 (superoxide dismutase 2): implicated via orthology, IEA based on Sod2 (Mmu)
- Surf1 (SURF1, cytochrome c oxidase assembly factor): implicated via orthology, IEA based on SHY1 (Sce), SURF1 (Hsa), Surf1 (Dme), Surf1 (Mmu)

Further genes annotated to more specific terms (2):
Echs1 Serac1
